# interferon-beta production

Organism: Homo sapiens
Source: miEAA, miRPathDB GO Biological process mature

microRNAs (4):
hsa-miR-146a-5p, hsa-miR-4678, hsa-miR-21-5p, hsa-miR-25-3p
